Organism: Drosophila melanogaster
Source: Gene Ontology annotations
Aspect: molecular function
Evidence codes: IBA biological aspect of ancestor; IDA direct assay; IEA electronic annotation; IMP mutant phenotype; ISS sequence or structural similarity

Genes annotated directly (4):
- mAcon1 (Mitochondrial aconitase 1): enables, IMP PMID:23438437; IMP PMID:38007539; IEA; IBA
- mAcon2 (Mitochondrial aconitase 2): enables, IEA; ISS; IBA
- Irp-1A (Iron regulatory protein 1A): enables, IDA PMID:16679315; IMP PMID:31784520; IEA; IBA
- Irp-1B (Iron regulatory protein 1B): enables, IDA PMID:16679315; IMP PMID:31784520; IEA; IBA

GO term: aconitate hydratase activity
Catalysis of the reaction: citrate = isocitrate. The reaction occurs in two steps: (1) citrate = cis-aconitate + H2O, (2) cis-aconitate + H2O = isocitrate. This reaction is the interconversion of citrate and isocitrate via the labile, enzyme-bound intermediate cis-aconitate. Water is removed from one part of the citrate molecule and added back to a different atom to form isocitrate.
Identifier: GO:0003994
Synonyms: aconitase activity
Parent terms: is a hydro-lyase activity
